# hereditary nonpolyposis colorectal cancer type 2

Organism: Caenorhabditis elegans
Source: Alliance of Genome Resources disease annotations
Evidence codes: IEA electronic annotation

A Lynch syndrome that has material basis in heterozygous mutation in the MLH1 gene on chromosome 3p22.2.

Associated genes (1):
- mlh-1 (DNA mismatch repair protein S5 domain-containing protein): implicated via orthology, IEA based on MLH1 (Hsa), MLH1 (Sce)

Further genes annotated to more specific terms (1):
- msh-2 (DNA mismatch repair proteins mutS family domain-containing protein)

Identifier: DOID:0070274
Synonyms: COCA2; familial nonpolyposis colon cancer type 2; FCC2; HNPCC2
Parent terms: is a Lynch syndrome
Child terms with annotated genes: Muir-Torre syndrome (2)
